microRNA set: HCC
Species: Homo sapiens
Database: miEAA, miRTarBase mature

microRNAs (1):
hsa-miR-30a-5p
